Acidaminococcus sp. BV3L6: curated Gene Ontology annotations
Source: UniProt-GOA
Evidence codes: ISS sequence or structural similarity

deoxyribonuclease I activity (molecular function, GO:0004530)
- cas12a (CRISPR-associated endonuclease Cas12a): enables, ISS
